hsa-miR-451
Homo sapiens, Enrichr library TargetScan microRNA 2017

Set type: predicted targets of a microRNA
Resource: http://www.targetscan.org/

Genes (392):
ABL2, ACACA, ACADL, ACADSB, ACVR2B, ACYP2, ADAM10, ADAM22, ADARB1, ADCY7, ADGRL3, ADIPOQ, ADO, AEBP2, AFAP1, AKR1B1, AKTIP, ALDH3B2, AMMECR1L, AMZ1, ANGEL1, ANKRD52, ANKS1A, AP1G1, APBA1,
AQP4, ARHGAP28, ARHGEF3, ARPP19, ASTN2, ATF2, ATP11B, ATP4B, B3GNT7, BACH2, BAGE, BAK1, BATF, BCAS1, BCCIP, BCL2L11, BEST4, BMP6, BRIP1, BST2, BTBD9, C14orf180, C15orf40, C21orf91, C22orf23,
C4orf46, CA5B, CAB39, CACHD1, CACNA1C, CACNG7, CAMK2N2, CAND2, CAV1, CAVIN1, CBLN4, CCT6A, CD1D, CD59, CDKN2B, CDKN2D, CELF2, CELSR1, CERK, CFAP44, CLEC2D, CMTM6, CNDP2, CNNM4, COL4A4,
COX10, CPD, CPNE3, CRELD2, CRIP2, CRTAP, CSPP1, CTC1, CTDSP1, CTNNBIP1, CTNS, CUX1, CUX2, CXCL16, CYB561D1, CYLD, CYP8B1, CYYR1, DBX2, DCAF5, DCBLD2, DDX3Y, DESI2, DGCR2, DHX33,
DIPK2A, DISC1, DNAJC18, DPYSL3, DRG2, DTX3L, DUSP16, EGLN3, EHF, EIF2AK3, ELAVL1, EMSY, ENPP1, EPCIP, EPS15, ERCC2, EREG, EVL, FAM110C, FAM168B, FAM171A1, FAM3A, FAM91A1, FBLN5, FBLN7,
FBXL12, FBXO33, FKBP14, FNBP1, FNTA, GADL1, GAL3ST3, GALK2, GASK1B, GATAD2A, GATAD2B, GDAP1, GDI1, GDNF, GFI1, GID4, GK, GPCPD1, GPR26, GPR55, GRIN2A, GRSF1, HAPSTR1, HDHD5, HEG1,
HHLA2, HIP1, HUNK, IFI44L, IGFBP1, IGSF10, IL18R1, IL6R, IST1, KCMF1, KCNE3, KCNK15, KCTD10, KIAA0408, KIF24, KIF2A, KIF5B, KLF11, KLF13, KLHDC10, KLHL28, KLHL6, KLHL7, KPNA4, KREMEN1,
L3MBTL3, LENG8, LIPG, LPIN1, LPP, LSG1, LSS, LUZP2, MAML1, MAP3K1, MAU2, MBP, MCCC2, MEF2D, MEGF6, MEOX2, MEX3C, MFAP3, MIF, MINDY2, MLX, MORC3, MPPED2, MR1, MSC,
MSL3, MTCL3, MUCL3, MYLK3, MYO16, MYOG, MYSM1, NAA38, NAIP, NAMPT, NEDD9, NFATC1, NFYA, NHSL1, NIPA1, NKAIN2, NLN, NLRC5, NPAS3, NPTN, NR5A2, NRARP, NSMAF, NT5DC3, NUCKS1,
OSBPL8, OSR1, OTULINL, OXCT1, OXTR, P2RY14, PAFAH1B2, PCDH7, PCLAF, PDE4D, PDXK, PGAM5, PGAP1, PHC3, PHETA2, PHF20L1, PLAG1, PLEKHG2, PLSCR2, PMM2, PNMA6A, PNPT1, POFUT2, POU3F2, PPARA,
PPIE, PREPL, PRICKLE2, PRND, PRR12, PSD2, PSMB8, PTGR3, PTTG1IP, RAB11FIP4, RAB14, RAB5A, RAD18, RALGAPB, RASGEF1A, RASGRP3, RIMS2, RNF122, RNF187, RORA, RPL13, RPL32, RPL37, RRAGD, RUBCNL,
RYBP, S1PR2, SAMD12, SAMD4B, SCAMP4, SCARA5, SEC16A, SEC16B, SEC23IP, SEMA5A, SETD5, SETD7, SETX, SFT2D3, SFXN4, SGK1, SH3GL2, SH3TC2, SHISAL2B, SIK2, SLC16A3, SLC24A2, SLC35E2A, SLC35E2B, SLC36A1,
SLC39A14, SLC44A1, SLC5A7, SLC7A11, SLC7A6OS, SLCO5A1, SLITRK1, SLITRK4, SMARCA2, SMCR8, SNRNP48, SNX19, SNX29, SOS1, SPC25, SPHK2, SPOCK2, SPTB, SPTBN1, SS18, SSU72, ST8SIA4, STC1, STK26, STK4,
STX3, SWAP70, SYNJ2, SYNPO2L, SYS1, SYT5, SZRD1, SZT2, TANC2, TASL, TASOR2, TBC1D9B, TBX1, TBX18, TCEAL6, TFCP2L1, THAP4, THNSL1, TIGAR, TKFC, TMEM105, TMEM143, TMEM170B, TMEM231, TNFRSF25,
TNFSF15, TNRC6C, TNS4, TRDMT1, TRIM66, TRMT9B, TSC1, TTN, TXLNB, UBA6, UBE2L3, UBR5, UCK1, UNC93A, UPF3A, USP30, USP4, USP46, VANGL1, VAPA, VSX1, WDFY2, WWC1, YTHDC1, YTHDF2,
YTHDF3, YWHAZ, ZBED1, ZBTB24, ZDHHC23, ZHX3, ZIC3, ZMAT3, ZMIZ2, ZNF106, ZNF140, ZNF398, ZNF460, ZNF623, ZNF644, ZNF654, ZNF704
